mesangial cell development
Canis lupus familiaris, Gene Ontology annotations

The process whose specific outcome is the progression of a mesangial cell in the kidney over time, from its formation to the mature structure.

Identifier: GO:0072143
Parent terms: is a cell development; part of mesangial cell differentiation
Child terms with annotated genes: glomerular mesangial cell development (3)
Aspect: biological process
Evidence codes: IEA electronic annotation

Genes annotated directly (1):
- OSR1 (odd-skipped related transcription factor 1): involved in, IEA

Further genes annotated to more specific terms (3):
- ACTA2 (actin alpha 2, smooth muscle)
- NOTCH1 (notch receptor 1)
- PDGFB (platelet derived growth factor subunit B)
